# ZNF227 (zinc finger protein 227)

Organism: Homo sapiens
Source: ChEA3 tissue library, pancreas
Content: genes co-expressed with the factor in samples of this tissue

Co-expressed genes (300):
ZNF484, PTPN4, ZNF510, RAPGEF6, PARG, ZNF45, TRIM23, TTC33, TMEM170B, OSBPL8, ZNF155, WDR47, PIKFYVE, ZNF184, AKAP10, AL109923.1, RC3H2, FNIP1, DCUN1D4, WRN, ZNF845, PTAR1, OBI1, CCNT1, ZNF235,
CEP120, FBXO38, RABEP1, ZNF17, ZSCAN12, CSNK1G3, AGGF1, PRKD3, CEP44, ZNF615, OPA1, TRAPPC11, KAT14, ZNF14, PTEN, ATF2, DYRK1A, DDX6, MIER3, R3HCC1L, ZZZ3, ZNF148, CARNMT1, SETX, RAB8B,
ZNF624, SMARCA5, SPOPL, ZNF197, RPS6KC1, TBCEL, CNOT6L, SGTB, ING3, ZNF304, ZNF678, GIN1, WDR48, FBXW7, FOXN2, STAG1, GABPA, CRNKL1, ZBTB6, ZNF805, ZNF322, RNGTT, KBTBD8, DMXL1, KLHL8,
FBXL3, MAN1A2, MAP2K4, ZNF41, ZNF79, ZNF181, LIN7C, MEX3C, ZFY, RMND5A, HIPK3, SHLD2, RELCH, UBR2, NSUN3, ZNF180, FAM169A, SPAST, EPS15, SP3, GTF2A1, HECTD1, RAP2A, CDYL, ATP6V1A,
PPP4R3A, RASA2, ZSCAN20, CHIC1, PPP4R2, VPS50, VPS54, GXYLT1, ANKRD13C, BBS9, BZW1P2, HELQ, ZNF417, KDM4C, FBXL4, NSFP1, ZNF461, CRKL, TXNDC16, NCOA4, AGTPBP1, MIB1, KLHL28, CCDC7, SLAIN1,
USP37, FAM13B, LONRF1, SNX13, MBLAC2, TRAPPC8, RNF20, RIC1, ZDHHC17, GPBP1, ZFP62, METTL15, LYSMD3, MATR3, HBS1L, ARK2N, TRIM37, ZNF721, SENP6, EIF4B, PIK3C2A, BTBD10, VCPIP1, SOCS4, CDK8,
ZNF354C, MINDY3, PPP4R3B, HMG20A, KAT2B, ZNF709, MIER1, ICE1, OMA1, ZNF81, PRKAR1A, KIAA1586, TRAPPC13, MRPS31P4, RELL1, ZNF350, RAB30, SNX30, ZBTB34, NUP133, ZNF436, XPO4, CREB1, CDKL4, EXOC6,
METTL14, THAP5, ZFX, TMEM232, CDC40, ZNF420, RLIM, FGFR1OP2, EXOC2, MARCHF7, ZNF25, SAMTOR, NEK1, ZNF852, LCORL, COPS2, PPP2R5C, TSLIG2, ZBED8L, ZNF491, PCGF5, FAM114A2, NCOA2, GCC1, PANK3,
NEK4, PPM1A, ZFAND4, URI1, C21orf91, TMEM167A, NAPB, PPP1CB, KATNAL1, AP4E1, ZNF616, ZNF613, MFAP1, IPMK, SHOC2, MSANTD4, WAPL, APPL1, DENND1B, ZSCAN29, ACAP2, COP1, RBAK, STRN3, TASOR,
ZNF112, ZNF654, RABGAP1, ZNF525, GORAB, MED23, TOP2B, DYM, LRBA, ZNF75D, NBAS, ZMYM2, FHIP2A, TBC1D23, ZNF658B, RBM27, CYLD, ZNF449, ACTR8, LIN54, ZYG11B, LNPK, ZDHHC20, UBE2W, ZCCHC2,
THAP9, CSDE1, PAPOLG, POLR2B, STX6, ASTE1, PJA2, VPS4B, RIT1, BLOC1S5, TRMO, PLCL2, STAM2, DHX40, ZNF627, COMMD3-BMI1, SAR1A, CAND1, PEX1, RGPD8, SPTY2D1, ZMYM4, CEP70, MED13, NAA30,
TNPO1, GPATCH11, ZNF143, CSGALNACT2, DCLRE1A, HEATR5B, ZNF776, ST13, RAB33B, ZRANB1, ZSCAN23, ZFP30, CTD-3092A11.1, DOP1A, PDSS2, ATAD2B, METTL25, CCDC117, ZNF569, MTMR9, ZBTB14, VAV3, VPS8, PRMT9, C9orf72
